# azurophil granule

Organism: Homo sapiens
Source: miEAA, miRPathDB GO Cellular component mature

microRNAs (7):
hsa-miR-133a-3p hsa-miR-30a-5p hsa-miR-30c-5p hsa-miR-378a-3p hsa-miR-518f-3p hsa-miR-6831-3p hsa-miR-941
